Organism: Homo sapiens
Source: GeneSigDB
Tissue: Esophagus
Study organism: Human
Platform: Custom cDNA Array
Source paper: PMID 16449976, SuppTable11

Genes (73):
- ABHD2 (abhydrolase domain containing 2, acylglycerol lipase)
- ACADS (acyl-CoA dehydrogenase short chain)
- ACTR3 (actin related protein 3)
- AKR1C3 (aldo-keto reductase family 1 member C3)
- ALDH9A1 (aldehyde dehydrogenase 9 family member A1)
- ALDOB (aldolase, fructose-bisphosphate B)
- AQP3 (aquaporin 3 (Gill blood group))
- ARF5 (ARF GTPase 5)
- ATP2A3 (ATPase sarcoplasmic/endoplasmic reticulum Ca2+ transporting 3)
- CA2 (carbonic anhydrase 2)
- CCL14 (C-C motif chemokine ligand 14)
- CCL15 (C-C motif chemokine ligand 15)
- CDC42BPA (CDC42 binding protein kinase alpha)
- CHGA (chromogranin A)
- CLU (clusterin)
- COL6A1 (collagen type VI alpha 1 chain)
- CTSB (cathepsin B)
- CUL3 (cullin 3)
- DAZ4 (deleted in azoospermia 4)
- DMWD (DM1 locus, WD repeat containing)
- DSG1 (desmoglein 1)
- EMP2 (epithelial membrane protein 2)
- FABP1 (fatty acid binding protein 1)
- FCGBP (Fc gamma binding protein)
- FGFR3 (fibroblast growth factor receptor 3)
- FMO2 (flavin containing dimethylaniline monoxygenase 2)
- FMO5 (flavin containing dimethylaniline monoxygenase 5)
- FUCA1 (alpha-L-fucosidase 1)
- GLRX (glutaredoxin)
- GPA33 (glycoprotein A33)
- GPNMB (glycoprotein nmb)
- GSTA4 (glutathione S-transferase alpha 4)
- HSD17B2 (hydroxysteroid 17-beta dehydrogenase 2)
- IGLL1 (immunoglobulin lambda like polypeptide 1)
- ISG20 (interferon stimulated exonuclease gene 20)
- ITGA3 (integrin subunit alpha 3)
- ITGB4 (integrin subunit beta 4)
- ITPK1 (inositol-tetrakisphosphate 1-kinase)
- JUP (junction plakoglobin)
- KDELR2 (KDEL endoplasmic reticulum protein retention receptor 2)
- KLF5 (KLF transcription factor 5)
- KLK6 (kallikrein related peptidase 6)
- KLK7 (kallikrein related peptidase 7)
- LGALS9 (galectin 9)
- LTA4H (leukotriene A4 hydrolase)
- LYN (LYN proto-oncogene, Src family tyrosine kinase)
- MSLN (mesothelin)
- MUC5B (mucin 5B, oligomeric mucus/gel-forming)
- NFE2L2 (NFE2 like bZIP transcription factor 2)
- NR2F2 (nuclear receptor subfamily 2 group F member 2)
- OVOL1 (ovo like transcriptional repressor 1)
- PCSK7 (proprotein convertase subtilisin/kexin type 7)
- PFN1 (profilin 1)
- PGA5 (pepsinogen A5)
- PLP2 (proteolipid protein 2)
- POLD4 (DNA polymerase delta 4, accessory subunit)
- PRCP (prolylcarboxypeptidase)
- PRSS22 (serine protease 22)
- PXN (paxillin)
- RALB (RAS like proto-oncogene B)
- REG1A (regenerating family member 1 alpha)
- RGS2 (regulator of G protein signaling 2)
- S100A8 (S100 calcium binding protein A8)
- S100P (S100 calcium binding protein P)
- SERPINB1 (serpin family B member 1)
- SLC12A2 (solute carrier family 12 member 2)
- SPRR3 (small proline rich protein 3)
- STK24 (serine/threonine kinase 24)
- TCN2 (transcobalamin 2)
- TM4SF4 (transmembrane 4 L six family member 4)
- TMSB4X (thymosin beta 4 X-linked)
- VIPR1 (vasoactive intestinal peptide receptor 1)
- WNT4 (Wnt family member 4)

Signature: Esophagus_Wang06_82genes
Supplemental table 1 Barrett's-specific genes (BE vs. NE) * Gene Ontology. BE  Barrett's metaplasia; NE  normal esophageal mucosa
